Gene set: 18537972-TableS3
Species: Homo sapiens
Database: Harmonizome dataset GeneSigDB Published Gene Signatures
Study: PMID:18537972
Link: http://genesigdb.org/genesigdb/signaturedetail.jsp?signatureId=18537972-TableS3
Set type: PubMedID
Association: gene-PubMedID associations by PubMedID of publication reporting gene signature
Measurement: association by data aggregation

Genes (676):
ABCC8 ABCD1 ABCD3 ABCF2 ACAA2 ACACB ACAP1 ACAT2 ACRV1 ADA2 ADAM12 ADAM22 ADCY1 ADCY8 ADD3 AFG2B AGTR2 AIP AKAP3 ALDH4A1 ALDH5A1 ALDOB ALMS1 ANKRD34C ANKS1B
ANXA8 ANXA9 AOX1 AP2A2 AP4S1 APBB2 APLP2 APOL3 APPBP2 AQP4 ARFGAP2 ARFGEF1 ARHGAP24 ARHGDIG ARHGEF10L ARHGEF12 ARHGEF2 ARHGEF9 ARL3 ARL6IP4 ASB1 ASCL1 ASMT ASPH ATF7IP
ATG16L1 ATP10B ATP2A1 ATP5MC2 ATP8A1 ATXN3 AZGP1 B2M BAIAP3 BCAS1 BEST1 BGN BICRAL BMAL2 BMP8B BPNT2 BRCC3 BRD2 BRINP1 BRMS1 BRS3 BTN3A1 C11orf24 C17orf75 C6orf62
C8G CACNG2 CALD1 CALM1 CAMK2B CAMP CAMSAP1 CARS2 CASP2 CBLN1 CBS CCDC28B CCDC30 CCKBR CCN6 CCNJ CCR2 CCR9 CCT8 CD2BP2 CD36 CD7 CDC14B CDC25A CDC25C
CDH20 CDH6 CDIPT CDK16 CDSN CELSR3 CEMP1 CEP164 CEP85 CFTR CHD5 CHD8 CHRNB4 CHST8 CIITA CLCN5 CLDN14 CLK4 CLUL1 CMKLR2 CNGB1 COA7 COG2 COL11A2 COL1A2
COL5A1 COPZ2 COX7A2P2 CPA4 CPLX3 CR2 CRYBA1 CSF1 CSF2 CTSF CTSO CUX1 CX3CL1 CYB561 CYB5A CYB5B CYLC2 CYP2B6 CYP2F2P CYP3A4 CYP3A43 CYP3A5 CYP3A7 DAPK2 DAZ4
DAZAP2 DBH DBP DCP2 DDX18 DDX19A DDX28 DDX52 DEPDC5 DESI1 DET1 DGCR2 DGKD DHRS4L2 DHX34 DHX35 DLGAP2 DNAI2 DNAJA1 DNAJC22 DPY19L1 DRC3 DSPP DTX3 DUOX1
DUS4L E2F3 EDIL3 EDRF1 EFHC2 EFS EGF EGFR EIF2S1 EIF4G3 EIF5B ELAVL3 ELF3 ELF4 ELK1 ELK3 EPHB3 EPRS1 ERG28 ESF1 ESM1 ETV2 EXOC7 EXOG EXOSC7
EYA1 F12 FABP6 FAM120A FAM163A FAP FASTK FASTKD2 FBLN1 FETUB FLOT1 FLT3LG FNDC8 FNIP1 FOLR1 FOSL2 FOXA2 FOXJ1 FOXRED2 FXYD5 FXYD7 FZD5 GAB2 GABRD GALNS
GAP43 GART GCDH GCFC2 GDF10 GFRA1 GGA3 GID4 GLE1 GLRX3 GNRH1 GOLGA8IP GOLGB1 GPR15 GPR157 GPX2 GRB14 GRK4 GRK5 GRM2 GTPBP3 GTPBP4 HAAO HAGH HBP1
HCFC1R1 HDAC4 HECTD4 HIP1R HIPK2 HLA-DOA HLA-E HMGCL HMGCS1 HMGCS2 HNMT HPCAL1 HRAS HS2ST1 HSD17B6 HSP90AA1 HSPE1 IFNA17 IFNAR2 IFT54 IGF1R IKBKE IL16 IL5RA ILKAP
ILRUN IMPDH1 INPP5B INPPL1 IPO7 IQCE IRX5 ITFG1 ITGB5 ITPR3 ITSN2 KAT5 KAT6A KATNBL1 KCND1 KCNE4 KCNH4 KCNV2 KDELR2 KDM4B KHDRBS1 KIF3B KIRREL1 KLF12 KLF15
KPNB1 KRT15 LARP6 LDHC LIG3 LMF2 LMTK2 LORICRIN LPIN2 LSM12 LYVE1 LZTS1 MACF1 MAML1 MANBA MAP1A MAP2K2 MAP7D3 MAP9 MAPKAP1 MAS1 MCF2 MCM3AP MCM3AP-AS1 MDK
MEAK7 MED12 MED13L MED16 MEMO1 METAP2 METTL22 MIIP MMP23B MMP26 MNAT1 MRPL15 MRPL17 MRPL28 MRPL33 MRPL46 MRPS28 MS4A1 MSH6 MSR1 MTAP MTFR1 MTM1 MTMR7 MTRF1L
MYB MYCNOS MYH8 MYL2 N4BP2L1 NAAA NALF2 NAT2 NAT8 NAV2 NCAPH NCBP1 NCKAP1L NDST4 NDUFA5 NEB NF1 NF2 NFASC NFKB2 NIP7 NIPA2 NOL7 NOP16 NPEPL1
NPHS1 NPR3 NR0B1 NR4A3 NRAP NRXN1 NT5DC3 NTRK3 NUDT11 NUP62 OAS1 OBI1 OPA3 OPRM1 OS9 OSBPL10 OSGIN1 OXA1L P2RX2 P3H2 PACRG PAFAH2 PAH PALLD PALMD
PAPPA PAX4 PBRM1 PCDHB1 PCGF1 PCGF2 PCYT1B PDCD1 PDLIM7 PDSS1 PGK1 PHB1 PHF20 PHF20L1 PHLPP2 PIGO PIK3R1 PINK1 PKP2 PLAAT2 PLCH1 PLEKHA6 PLG PNLIPRP1 PNN
PNO1 POLA2 POLG POLR1G POLR2D POLR2L POLR3G POP1 POU2F2 POU3F3 PPAT PPIP5K1 PPP1R1A PPP2R3A PPP2R5A PPP3CC PPP6R2 PRIM2 PRKAR2A PRNP PRSS2 PRSS3 PSCA PSMC1 PSMD14
PSMD3 PSME3 PTGES PTH2R PTN PTPN11 PTPN18 PTPRF PTPRJ PURA PVR R3HDM2 RAB35 RAB3GAP1 RAB40C RABEP1 RABGAP1 RABL6 RAD54B RADX RAE1 RALGAPA1 RALGAPB RAP1A RASGRF1
RASL11B RASSF1 RBFA RBM12B-AS1 RCAN1 REPIN1 RFC2 RGS14 RGS5 RIOX2 RNASEH1 RNF10 RNF114 RNF5P1 RNGTT RO60 RPA1 RPLP2 RPS2 RRAD RREB1 RRP7A RS1 RUBCNL RUNX1
RXYLT1 SARDH SART3 SATB1 SCAF11 SCAPER SCN4A SELE SEMA4F SEMA6A SEMG2 SETD2 SETD6 SFRP1 SFTPB SH2D2A SIK3 SIPA1L3 SLBP SLC10A3 SLC11A1 SLC1A5 SLC22A6 SLC22A7 SLC22A8
SLC25A10 SLC25A14 SLC27A3 SLC35F5 SLC44A4 SLC48A1 SLCO2A1 SLIRP SMARCB1 SMC3 SMPD1 SMPD2 SMS SNORD14C SNRPA1 SNRPF SNX27 SOCS1 SOCS6 SOS2 SOX11 SPARCL1 SPIN1 SPIN2A SPRED2
SPRR3 SPSB3 SPTAN1 SRCAP SRRM1 SRSF1 SRSF10 SRSF2 SRSF8 SSTR2 SSX2B SSX4B ST6GALNAC4 ST6GALNAC5 ST7L STAP2 STATH STIP1 STX17 SUGP2 SULT2B1 SUMO3 SUPT20H SYNCRIP SYNJ2
SYT13 SYT5 TAF6L TARDBP TAS2R10 TATDN2 TAX1BP1 TBC1D22A TBC1D29P TBCC TCAP TCF7 TEC TEK TELO2 TGFB2 TGFBR3 THOC2 TIMM17A TIMM44 TIPIN TJAP1 TJP2 TK2 TKFC
TMA16 TMEM209 TMEM222 TMEM59 TMEM94 TMPRSS3 TMPRSS5 TMX4 TNP2 TNPO2 TOX4 TP53I11 TP63 TRA2B TRIM26 TRIM68 TRIO TRPM1 TSNAXIP1 TSPAN6 TSR1 TSSK2 TUBB4A TUBG1 TUT1
TXNDC5 UBIAD1 UBL3 UBR4 UBTD1 UCKL1 UIMC1 UPF1 USP48 UTP25 UTRN UTS2 VAMP4 VAT1 VAV3 VCPIP1 VPS35L WASHC3 WASL WDR12 WDR43 WDR45 WDR77 WIPF2 WWC2
XPO4 ZBTB5 ZER1 ZFPM2 ZFYVE21 ZMYND10 ZNF134 ZNF135 ZNF180 ZNF207 ZNF215 ZNF235 ZNF236 ZNF281 ZNF37BP ZNF391 ZNF407 ZNF45 ZNF512B ZNF589 ZNF671 ZNF749 ZNF79 ZNRF4 ZSCAN12
ZSWIM8
